interstrand cross-link repair
Dictyostelium discoideum, Gene Ontology annotations

Removal of a DNA interstrand crosslink (a covalent attachment of DNA bases on opposite strands of the DNA) and restoration of the DNA. DNA interstrand crosslinks occur when both strands of duplex DNA are covalently tethered together (e.g. by an exogenous or endogenous agent), thus preventing the strand unwinding necessary for essential DNA functions such as transcription and replication.

Identifier: GO:0036297
Synonyms: ICL repair
Parent terms: is a DNA repair
Child terms with annotated genes: nucleotide-excision repair involved in interstrand cross-link repair (1)
Aspect: biological process
Evidence codes: IBA biological aspect of ancestor; IEA electronic annotation

Genes annotated directly (4):
- DDB_G0269486 (hypothetical protein): involved in, IEA
- DDB_G0279669 (hypothetical protein): involved in, IEA
- DDB_G0292744 (hypothetical protein): involved in, IEA
- mtmr15 (myotubularin related protein 15): involved in, IEA; IBA

Genes annotated directly: involved in, IBA (5):
dclre1, DDB_G0268216, DDB_G0268288, DDB_G0274841, mgm101

Further genes annotated to more specific terms (1):
ercc4
